Egr1 (early growth response 1)
Mus musculus, TFLink, small- and large-scale evidence

Targets (2721):
Hps6, Smim10l1, Garnl3, Pip4p1, Timm21, Inppl1, Arf1, Mon1b, Tmem50b, Lhx2, F3, Dennd1a, Actg1, Kcnab2, Fchsd1, Clcn2, Scaf11, Kdm5c, Wsb2, Exoc2, Tmtc2, Chd1, Zkscan16, Galk1, Ppip5k1,
Srcap, Lrp11, Pex10, Cnot4, Lrpprc, Trim59, Naa30, Pitpnm2, Sil1, Psmd4, Cntrob, Sult2b1, Txlnb, Cdc42ep4, E2f1, Bpnt2, Spryd7, Nudt6, Fnbp1l, Dynll1, Tarbp1, Dido1, Thtpa, Prkcd, Bcs1l,
Zfp652, Gm29094, Dcph1, Rps27a, Slc35e1, Nfkbib, Pla2g6, Aldh3b1, Itga7, Setd1b, Bmp2k, Trip12, Ptch1, Alcam, Rps15a, Ubb, Rbm4b, Mtdh, Setx, Tor3a, Rfx1, Ptpn7, Fmo5, Mcemp1, Mark3,
Sdcbp, Mib2, Rprd2, Tspan14, Nmd3, Cand1, Rbm39, Gpi1, Tpcn1, B9d2, Ndrg1, Tle2, Tbc1d2b, Parvg, Pgap1, Klhl3, Phip, Naga, Ttc3, Ptov1, Slc66a1, Ccnd2, Coro1a, Rab26, Spaca9,
Cnot1, Cd274, Syne3, Ube2q1, Nsun6, Dnajc11, Ngdn, Fetub, Fhl3, Ero1b, Napepld, Rtn4rl1, Rmc1, Mettl27, Dusp2, Smdt1, Taf6l, Poli, Ninj1, Dcaf11, Fli1, Pcmt1, Tcof1, Ube2b, Midn,
Tmem164, Hp, Nubp2, Srrm2, Wbp4, Crybg2, Aqp9, Dlat, Trappc1, Nacc2, Tnfrsf23, Usp48, Top3a, Ppm1l, Zfp260, Iqub, Tiparp, Kremen1, Smim13, Qtman, Erlin2, Chmp4b, Piezo1, Naa35, Prr14l,
Inip, Ndufaf3, Serp1, Bap1, Yme1l1, Rab2b, Fam98c, Uqcrq, Clu, Hnrnpc, Mt2, Tnpo3, Cul3, Pja2, Zfp207, Ubtd1, Acin1, Alyref2, Aldh16a1, Tox2, Tmem170, Pik3r3, Pip4p2, Nanp, Usp53,
Tmie, Psma4, Mdh2, Gtpbp4, Rragc, Gins1, Sfxn5, Phka2, Zfp444, Taf10, Gm10722, R3hcc1l, Nr2c2, Foxj3, Prpsap2, Nlk, Dlgap4, B3galnt2, Ppp3ca, Dnai7, Arhgdia, Ap1g1, Eif1ad, Ing4, Sestd1,
4933427D14Rik, Ciao2b, Anln, Zhx2, Plekho2, Sirt2, Crtc3, Tor1aip2, Asl, Akap10, Gpr176, Cinp, Lyar, C4bp, Ndufb3, Cd68, Rnf114, Npdc1, Id3, Il4i1, Zfp451, Gan, D2hgdh, Psph, Eaf1,
Disp2, Mphosph10, Rarg, Ache, Med7, Rpl27a, Ndfip1, Pxn, Gadd45a, Psmb7, Selenoi, Usp16, Rnd2, Rasd1, Ric8b, Cep95, Ngfr, Nemp1, Uros, Anapc5, Sptbn4, Mynn, Pbld1, Dapk2, Nfyb,
Ccl3, Etv5, Tbc1d16, Klf13, Dmgdh, Matk, Rasl11b, Tti1, Sbf2, Nup54, Il15ra, S100a3, Ifngr1, Unc119b, Gm11168, Rbm38, Glis3, Sergef, Abca3, Rbm18, Adhfe1, Tmem237, Jpt2, Inpp5e, Txnl4b,
Lin54, Arpc5, Rab5b, Ptger4, Armc6, Mif4gd, Pygl, Ift88, Tle6, Uqcr10, Kcnq3, Mbd5, Fhip1b, Alyref, Uba5, Zfp764l1, 4931422A03Rik, Por, Hnrnpl, Zfp740, Zswim6, Zfp219, Phf19, Cln3, Arpc1b,
9530068E07Rik, Fam20c, Plk2, Fh1, Trp53i13, Tti2, Qpct, Ift20, Atp8b5, Nmt2, Tmem275, Ppox, Usp28, Zng1, Septin2, Mphosph6, Mbd2, Jun, Arhgef7, Syngr2, Pabpc4, Hnrnpdl, Snx5, Slc10a7, Egr1,
Srbd1, Mrpl52, Tfb1m, Slc19a2, Ern1, Eef1d, Zfp91, Npc1, Tmem185b, Mief1, Alg1, Rpl3, Irf2bp2, Tbcc, Rps2, Icosl, Clk3, Pnrc1, Lcmt1, Setd5, Retreg3, Haus1, Fst, Thbs1, Myo1c,
Rin3, Ccl2, Srebf1, Zfp787, Slc35e3, Dgkd, Zcchc2, Cenpu, 2010109A12Rik, Egr2, Tle1, Gipc2, Arid4a, Slc39a13, Tepsin, Tpk1, Il1rap, Il2, Gm29427, Pcgf1, Jak2, Arid3b, Izumo4, Amfr, Tex261,
Nod2, Ppp4r2, Mocs1, Ciz1, Tmem221, Atg4b, Suclg1, Tet2, Scamp2, Plekhj1, Nup58, Psme2, Akr7a5, Zrsr2, Fbxo38, Nadk, Cemip2, Nmb, Ints3, Asb8, Eef1akmt1, Plcg1, Shf, Mapkapk3, Zkscan5,
Smad2, Ppp4r3a, Pkmyt1, Chd2, Cd2ap, Uba3, Ppp1r16a, 6430550D23Rik, Hsp90ab1, Smg1, Pnmt, Nnt, Enoph1, Tas1r1, BC049762, Rnps1, Malsu1, Ubxn1, Arl3, Rest, Gtf2h2, Foxo1, Stag1, Rai14, Bzw1,
Urgcp, Sypl1, Serf2, Dnaja1, Cdk17, Zfand5, Nfatc2ip, Iqck, Wdr25, Gm11175, Zfp335, Fbxo3, Ube2l6, Pofut2, Qrich1, Klf3, Cog8, Mon2, Zfp46, Camsap2, Ly6e, Prkar1b, Prkdc, Mpz, Gaa,
Fus, Tbc1d14, Cbln3, App, Ippk, Mtnap1, Ddit3, Katnbl1, Atp5mk, Zfp706, Ggps1, Tecpr2, Zfp771, Slc30a3, Mrps33, Itpka, Rexo2, Vta1, Lyst, Dcps, Nfkb1, Tmem259, Ubald1, Matr3, Pate2,
Desi1, Zbtb49, Slc25a39, Rprd1b, Mmp9, Hgs, Zfc3h1, Tmem116, Mlf2, Ints8, Clpx, Exoc3, Gnrh1, Lmna, Fam131a, Ctsc, Cenpo, Abhd10, Hsd11b1, P4hb, Rheb, Specc1, Psmb10, Arf3, Saxo2,
Cd9, Mnt, Niban1, Ttc39d, Cdca7, Lrrc61, Ankrd16, Sowahb, Them4, Trp73, Sec62, Nol8, Dpf1, Tlcd1, Tmem35b, Vim, Tomm6, Jmjd7, Mafk, Ctsa, Ncapg2, Rela, Mtrf1l, Wrap53, Socs1,
Hp1bp3, Smarca5, Cdc50a, Scarb1, Rnf24, Wdr47, Snx21, Prcp, Polr3gl, Snx18, St6galnac4, C5ar2, Ppp1r37, Tm9sf4, Apex1, Ptpn1, Thap2, Nuak1, Lonp1, Leprotl1, Ythdf3, Tgfbr2, Fbxo5, Cxcl12, Pias1,
Pold3, Prkcb, Ppib, Ahcyl1, Maip1, Tra2b, Fnip2, Sh3gl1, Dnase2a, Lrrc57, Il4, Emc9, Ptpn12, Lonp2, Cdkn2d, Hexd, Prpf40b, Gar1, Gid8, Ppp1r12a, Il13ra1, Kcnk10, Rbbp6, Sgsm3, Coro1c,
Klhdc10, Abl2, Tfeb, Hr, Sugct, Ndufs1, Pofut1, Inf2, Amd1, Neurl2, Tcp11l1, Hspe1, Slc25a5, Chtf8, Arpc3, Zfp667, Orc3, Etv6, Asph, Ak8, Chpf, Cyth1, Mier2, Dennd4b, Creb1,
Slc9a1, Diaph1, Bnip3, Itprip, Spcs3, Gid4, Sh2b3, Pank3, Tmem86a, Ark2n, Tlr5, Lsm14b, Kat7, Pusl1, Rgl1, Gnaq, Ube3a, Tbc1d10b, Dhx35, Pfdn2, Fchsd2, Pias4, Hps5, Xrra1, Ptges,
Arid1a, Skil, Lysmd3, Retreg2, Tent2, Nhlrc3, Rps6ka5, Haus4, Ankrd37, Osbpl9, Ntmt1, Sccpdh, Rchy1, Bop1, Ap5z1, Pals2, Zfp882, Cplane1, Actr3, Shc1, Mdm2, Zdhhc13, Calm2, Paqr7, Acap3,
Nherf1, Zfp746, Ccnd1, Dnajb5, Cenpk, Calm3, Zmynd19, Wipf2, Upf2, Supt16, Tbc1d13, Nfic, Il1a, Pick1, Lpcat3, Zfp597, Apobr, Abcc4, Slc35a1, Arhgap39, Txndc12, Plekha2, Dhx38, Mgat1, Zfp101,
Ghitm, Fzr1, Pwwp2b, Cox20, Prpf4b, Mrrf, Ubxn2b, Gse1, Cxcl2, Dhdds, Slc23a2, Tlnrd1, Trio, Vps4a, Tubgcp6, Plekhf1, Rit1, Pdcd11, Crtc1, Etfrf1, Ubxn6, Tradd, Cdk5rap2, Scaf4, Orc4,
Arhgap29, Hmgcr, Zcchc17, Uqcrh, Cactin, Slx4, Saraf, Stxbp5, Polr2b, Ensa, Smap2, Selenow, Banp, Aida, Asb1, Zfp622, Txndc17, Cmklr1, Rabggtb, Smg9, Cnst, Eloa, Bin2, C1qc, Plxnb1,
Dock10, Serpine1, Zwilch, Zfp629, Agk, Trrap, Zbtb37, Cebpa, Efna3, Cnot9, F9, Ube2w, Mrpl55, St8sia4, Dis3l2, Poln, Nol9, Cyb5r4, Gm28051, Slc6a6, Cd302, Kidins220, Cers6, Tmem170b, Mypop,
Shank1, Etfb, Nfkb2, Gdf9, Rps7, Camk2d, Ercc1, Echdc3, Sp3, Srf, Mettl5, Troap, Tmod3, Ralgds, Asb7, Spsb3, Cks2, Gpr137c, Slf2, Kctd13, Idnk, D16Ertd472e, Pmpca, Rnf6, Xpnpep3,
Pdpk1, Cdip1, Tmed9, Mrps27, Slc12a9, Zwint, Zfp142, Mrfap1, Zfp148, Atp13a2, Zer1, Fut7, Map2k7, Stx6, Usp20, Lxn, Cep70, Chchd5, Bnip2, Casp9, Ap4s1, Polh, Add3, 1810024B03Rik, Mcm4,
Eci2, Fam3c, Parl, Borcs6, Zeb2, Tmem62, Slc15a4, Zbtb7a, Relb, Larp1, Btf3l4, Dhcr7, Dynlt1, Etf1, Abhd17c, Ctcf, Cxcr4, H2ax, Eif4g1, Stt3a, Jkamp, Per1, Chp1, Pigs, Ctnna3,
Rab6a, Usp32, Ppil4, Utp4, Eepd1, Smad7, Kctd12, Lrrc14, Orai1, Sfxn3, Stau1, Rell1, Uap1l1, Vcpkmt, Snap29, Agl, Faim, Tgfb1, Akap8, Ninl, Snx30, Scgb1a1, Faap20, Thumpd3, Rgs10,
Mideas, Kmt2a, Actl6a, Gpr146, Zfp850, Banf1, Tgfbr1, Hadha, G3bp2, Atp6v0a1, Ing2, Lgi4, Unkl, Cdt1, Wdfy3, Gtf2h3, Atpaf2, Cmtr2, Chrna7, Mtx3, Tef, Fam76a, Rabgef1, Taf13, Mtmr6,
Micu1, Cdkl5, Prex1, Man1b1, Icam1, Nabp1, Rabepk, Dusp1, Crebbp, Cops6, Eif1a, Vps37c, Txndc9, Edc3, Grcc10, Psmb3, Stk4, Socs3, Pfdn5, Sde2, Nmnat3, Wac, Zmat3, Pex11a, Coa7,
Gigyf2, Ccdc15, Ruvbl2, Noazfp, Rsbn1l, Zfp213, Mapre2, Vpreb1a, Zfp768, Rab35, Trim46, Glipr1, Caml, Tbce, Ap2a1, Cdk4, Rasa4, Ablim1, Gm3625, U2af1, Cript, Rrbp1, Hsf1, Shisa5, Plpp2,
AU040320, Zbtb7b, Fubp3, Arhgap25, Rbfa, Reep6, Spred2, Zfp36, Myh9, Senp5, Th, Ifnar1, Alox5ap, Ralgps2, Prxl2a, Edc4, Kdm3a, Sc5d, Fam20b, Nopchap1, Aldh18a1, Heatr1, Kcnip2, Lypla2, Fbxw7,
Ccdc71l, Pkig, Cmtm6, Sdf4, Eif4a1, Med18, Ndufaf8, Pars2, Fas, Slc26a11, Txndc16, H4c1, Cdk9, Lyrm9, Ap2m1, Sun2, Creg1, Mapk8, Dnpep, Plgrkt, Smad4, Got1, Lmnb2, Mob3a, Rpp14,
Slc10a1, Setd7, Aamdc, Mettl6, Kctd3, Bptf, Mief2, Aph1c, Gatad2b, Sft2d1, Pou2f1, Eef2kmt, Polr1a, Ccnf, Ptms, Uba6, Pabpc1, Zfp438, Csnk2a2, Ptpn5, Rpl23, Usp4, Rab11fip4, Slc7a2, Ppa1,
Ilkap, Fzd9, Cnih4, Tmem131, Hs3st3b1, Gcat, Erp29, Cox7a2l, Clec4e, Sec24a, Tgif1, Clcc1, Lrp8, Rhot2, Uqcc6, Gosr1, Cyp27a1, Smc3, Scaf8, Apbb2, Mtg2, Smc2, Dyrk1b, Cfl1, Rexo4,
Spata7, Zbtb24, Ehbp1, Hnrnph1, Hmgn2, Naa60, Smc5, Gphn, Lratd2, Ssc4d, Cdc20b, Atp5mc1, Dcaf7, Cog1, Actn1, Gga2, Cggbp1, Vkorc1l1, Tmem11, Ahcyl2, Vasp, Nkiras2, Stk25, Soat1, Mpp1,
Nt5m, Usp21, Rnf38, Cass4, Lrr1, Jmjd1c, Map3k8, Txndc5, Gprc5c, Smim14, Ephb3, Pkib, Slc47a1, Gabpa, Zfp668, Ntrk1, Trap1, Dtwd1, Gltp, Cbfa2t2, Cldnd1, Zc3h12a, Gorab, Zdhhc20, Or1x2,
Pheta1, Hip1, Exo5, Ptcd3, Msto1, Cd80, Dusp22, Tmem25, Tnfrsf1a, Ncdn, Cep295, Bola2, Slc25a14, Ube3b, Baz2b, Ifih1, Plxdc2, Plekha4, Ankmy2, Gcc1, Arl16, Lyrm4, Armh3, Snrpd3, Cntrl,
Rapgef6, Otud7b, Gstz1, Hal, Emp3, Phf12, Vps18, Mien1, Rab3d, Nfkbie, Timm29, Arfgap1, Cs, Nab1, Pld3, Haus2, Crebzf, Aimp1, Actr5, Fbh1, Pabir1, Mex3b, Ctsl, Dennd4c, Ap3d1,
Birc5, Tpbg, Gm10645, Rab34, Mims2, Snx15, Tacc3, Entr1, Mrpl32, Zfp382, Akirin1, Sar1a, Prag1, Spred1, Sirt1, Spata1, Ist1, Mat2b, Tob1, Med13, Cdadc1, Creb3l1, Coxfa4l3, Lipe, Pitpna,
Pole4, Rcan1, Mcee, Cd63, Atg2b, Fam227b, Gm5447, Cdc20, Cbfb, Snrnp200, 9130230L23Rik, Cpt2, Rmnd1, Sinhcaf, Fgf2, Tada3, Mprip, Tmem184b, Ubc, Lrrfip1, Hagh, Zbtb35, Tcf25, Trappc2b, Fhad1,
Utp11, Map7d1, Tmem97, Cnbp, Trim44, Dusp18, Nectin2, Dync1li1, Mapk8ip3, Tsnaxip1, Gys1, Dedd, Pcif1, Prr5l, Pecam1, Pfkfb3, Setd3, Atf5, Sec16a, Tpt1, Impdh2, Pih1d1, Sirt4, Zfp24, Trip4,
Hpf1, Zcchc9, Cfap299, Klhl26, Ppp1r1b, Snf8, Clk4, Gm9958, Syce2, Yif1a, Ncor2, Slc30a9, Twist1, Aspscr1, Mef2c, Pdp1, Ube2o, Gabarapl1, Trmt1l, Brat1, Cul5, Mrps31, Rai1, Acaa2, Zc3h13,
Ywhae, Baiap2, Clcn3, Atxn2l, Tmem19, Rps23, Tomm70a, Gm7008, Rab14, Kif20b, Msl1, Rbm27, Acvr2a, Man1a, Pxk, Atp6v1c1, Slc66a2, Hap1, Srsf10, Mapk6, Nip7, Sema6d, Cyth3, Clk2, Sphk2,
Vnn3, Plcl2, Hmgb1, Pacsin2, Rnf126, Podn, Tnfaip3, Add1, Mrps10, Asb3, Tab3, Srsf5, St3gal5, 6430548M08Rik, Sh3tc1, Celf2, Mettl18, Tdrkh, Tiprl, H2bc4, Dctn6, Seh1l, Cyp46a1, Psmd5, Alkbh2,
Parp3, Keap1, Hnrnpf, Eif4ebp3, Atp8a1, Nat9, Shcbp1l, Man1c1, Srsf9, Acp6, Wnt1, Trim12c, Rbbp5, Mlec, Ythdc1, Nsmce1, Zdhhc12, Txn2, Atrn, Txn1, Thg1l, Wdr19, Gamt, Dennd1c, Frs3,
Pgghg, Sltm, Ubap2l, Ppm1d, Hexim2, Susd6, Derl3, Tmem50a, Synj1, Mpdu1, Catsperg1, Usp34, Socs2, Nek9, Npm1, Tcp11l2, Naxe, Afg1l, Rab40c, Klrb1a, Scoc, Unc13a, Snrnp40, Pex13, Entpd3,
Rab10, Nfkbid, Cnot8, Chek1, Wars1, Axin1, Pcmtd1, Rps24, Hcar2, Acad11, Cenpn, Gm49486, Arid3a, Nsun4, Mtf2, Abca17, Synpo, Ppp2r5a, Hmmr, Met, Usp22, Psme3ip1, Sirpa, Zfp236, Fbxo36,
Ece1, Tnip2, Xrcc6, Khnyn, Kpna7, Tmem177, Atp8b2, Ylpm1, Hsd17b13, Ago1, Stim1, Kctd10, Yipf2, Frat1, Ank1, Psip1, Slc4a1ap, Rara, Pea15a, Odad1, Il3, Ccdc9, Lrp10, Tesk1, Maco1,
Mmp14, Mfsd12, Spns1, Polr3g, Cmtm3, Ntan1, Serinc3, Isy1, Slc25a42, Sertad1, Dnajc1, Ogt, Zc3h15, Ptpn2, Fbf1, Slc38a12, Cct7, Hbp1, Cstb, Prr14, Gm42791, Hycc1, Wasl, Pdpr, Zdhhc9,
Uqcc1, Cpeb4, Pcdh17, Stx16, Fktn, Aldoa, Clasp1, Dexi, Rrp8, Tpr, Dtd1, Pex1, Zfp51, Ltb, Cep85, Atg16l1, Zfp184, Osgep, Pip4k2b, Dazap1, Lgals8, Ncoa2, Nomo1, Prkaa1, Fzd5,
Tfdp2, Zxdc, Eri2, Nmbr, Psma1, Vamp8, Gosr2, Snx20, Psme3, Rexo5, Rab11fip1, Ngb, Sh3bp1, Pten, Armh1, Kcnb1, Mmaa, Otud5, Cacna1e, Atp2b1, Dop1b, Smcr8, Cmas, Fbxo30, Lins1,
Nab2, Bcor, Slc39a1, Prkaca, Zfp719, Pomt2, Tmem94, Sh2b1, Mocs2, Gpr19, Fbxl19, Cdkn3, Rpl7a, Vezt, Abcb9, Tnf, Med14, Sirt6, Dalrd3, Gmcl1, Uap1, Itgal, Khsrp, Vegfb, Stard9,
Ccdc73, Lrrc8d, Scd4, Slc4a11, Pik3r1, Polg2, Wipi2, Nrtn, Nipal1, Cdk19, Nfkbiz, Smg7, Amdhd2, Abi1, Lmo4, Mtrr, Slco3a1, Inka1, Cbx1, Atg101, Metrnl, Gen1, Atp9b, Zfp664, Prelid2,
Pcbp2, Denr, Hnrnpu, Eif4b, Rbm43, Thap12, Phf7, Tmem268, Orai2, Med20, Tbc1d1, Trmt11, Zfp524, Hsf4, Snta1, Usp37, Maff, Fzd4, Zfp266, Mpnd, Cbll1, Ubqln1, Maml1, Tbca, Utp25,
Slc25a22, Stom, Gramd1a, Ccnt2, Smyd5, Atp8b4, Nhej1, Atxn7l2, Mapkap1, Umad1, Kcna3, Ivns1abp, Rnf13, 1700001O22Rik, Rufy2, Amigo1, Lrfn4, Orm1, Fasl, Tubg1, Uso1, Slc25a29, Wnt4, Pi4ka, Wdr41,
Tbck, Kdm7a, Itpr1, Klhdc8b, Dpep2, Pcm1, Nedd4l, Pgpep1, Coa5, Ccnl1, Aftph, Fiz1, Slx1b, Lgmn, Pard3, Rgmb, Gpx4, Itgb3bp, Efcab9, Siae, Slc37a3, Ccdc6, G6pc3, Rubcn, Nol3,
Pdxp, Klf11, Bud31, Dlec1, Pradc1, Mgst1, Dusp16, Trpm4, Morf4l2, Ctdspl2, Aqp5, Foxd2, Zmym6, Slc39a14, Ube2s, Pank4, Mbnl1, Synj2, Bcl3, Supt20, Gtpbp2, Strn3, Cyld, Ahsg, Dag1,
Ppp1r13b, Hacd2, Cenpp, Hspa8, Tbl2, Hmg20b, Eif3m, Optc, Lrrc42, Cdc14a, Atp1a1, Il7, Shb, Larp7, Akap11, Ube2v1, Zfyve19, Samd8, Zbtb25, Ssbp2, Plod3, Fam168a, Odr4, Tspan17, Cep55,
Gm43552, Luc7l2, Ccdc66, Kcnj10, Med9, Nde1, Pnpla8, Rnf149, Gas2l1, Mgme1, Tmem151a, Hip1r, Tomm34, Ppp1r21, Mplkip, Hspb7, Mdm4, Hyi, Hmox1, Rps25, Flt3, Anapc7, Cish, Arrb1, Myo10,
Vmac, Niban3, Cnp, Csnk1g1, Rab7b, Grk6, Slirp, Clic4, Klhdc1, Frs2, Mageb3, Atf2, Rfk, Josd1, Ift25, Pik3ip1, Myc, Hspd1, Hoxa4, Smad3, Heca, Itgb1, Ca11, Cbx2, Igf1r,
Suco, Ttll9, Tsacc, Rgs14, Rusc2, Ltbr, Pigf, Wif1, Ccnh, Uxs1, Tmcc1, Paqr4, Zfas1, Tsen34, Gsto1, Relch, Pals1, Sema4a, Stambpl1, Mier1, Proser1, Bccip, Ttc21b, Malt1, Fmc1,
Stac2, Spcs2, Dvl3, Ankrd24, Pwwp2a, Stk3, Plagl2, Acsl4, Pdhb, Nol12, Tbc1d10a, Cox14, Chchd7, Fbxo11, Sub1, Tmem245, Plaur, 4933406P04Rik, Gfod1, Rlf, Atr, Ogfod2, Faap100, Srd5a1, Wdr44,
Fndc3b, Ttc38, Trafd1, Far1, Tnfrsf12a, Nup188, Crebrf, Gin1, Tubb4b, Tagap, Tnfaip1, Napa, Spa17, Mtmr12, Ubr7, Eif2a, Abtb1, Fkbp3, Usp14, Dnajc17, Tmem135, Il6, Dpy19l4, Ftl1, Zfp146,
Gon7, Styx, Atg3, Alkbh7, Set, Usp3, Ccrl2, Mcm2, Tspyl3, Dusp23, Izumo1, Mea1, Hspa9, Acads, Trp53, Ggcx, Pdlim7, Syt12, Rnf44, Erc1, Pdap1, Septin7, Blvrb, Rac2, Cit,
Mrtfb, Prdx5, Cd300lb, Galnt10, Spty2d1, Slc67a2, Zpbp2, Gng5, Map4k3, Tox4, Kpna3, Ldlrad3, Ptbp1, Atp2b4, Rorc, Mindy3, Uchl3, Cx3cl1, Ptprz1, Nfam1, Mtarc2, Gad1, Rbm48, Ddhd1, Dnai4,
Ptpro, Ergic3, Zc3h10, Slc16a5, Znhit1, Vsig8, Arc, Pnkd, Tfe3, Klf2, Lmbrd1, Ttc9c, Ccsap, Ubxn4, Hcst, Ccdc71, Zfp28, Cldn34c1, Marveld1, Spcs1, Chka, Klrb1b, Apc, Mesd, Fam53c,
Tmem229b, Cnot6l, Mapk3, Kdm1a, Mterf3, Ddx52, Xrn1, Stk10, Imp3, Mboat7, Ccno, Fyco1, Nenf, Snx16, Pctp, Nfat5, Aplp2, 6820408C15Rik, Tomm22, Itprid2, Zfp696, Gm10643, 2310033P09Rik, Epo, Plekhf2,
Slc72a1, Nedd9, Traf4, Catsperd, Skic8, Cmc2, Spint1, Mafg, Gm10717, Timm10, Dram1, Abhd5, Slc7a6os, Rab28, Ddx50, Adipor2, Wdr75, Psma2, Selenoh, Ddx19a, Pam16, Rps13, Ube2d3, Tnks, Kxd1,
Sqor, Inpp4a, Flrt2, Pcsk4, Gm20708, Pter, Bcl2, Cxcl10, Zfp473, Zfp513, Fem1b, Thap4, Sugp2, Arhgap31, Pdcl3, Cacna1h, Ube2z, Tmem106b, Mrpl1, Hdgf, Nxf1, A730061H03Rik, Ints14, Knl1, L3hypdh,
Braf, Arhgap10, Gpatch8, S100a1, Lrig2, Pura, Gstt1, Zbtb1, Pard6b, Nanos1, Osgin1, Tmc6, St13, Atp6v0c, Slc22a15, Scd2, Ltk, Ptbp3, Ociad1, Accs, Plxnd1, Rhbdd2, Cks1b, Rpl27, Lrrc41,
Nr4a1, Ints6, Ccnb1, Noa1, Dnajc10, Rcsd1, Dpm1, Armc7, Gm9776, Yrdc, Mblac2, 2310022A10Rik, Rcan3, Llgl1, Kdelr2, Glrx3, Knop1, Timeless, Arhgap35, 4930524J08Rik, Phf1, Tial1, Wwc2, Secisbp2l, Rprml,
Yeats4, Ticrr, Dpysl5, Sec63, Lrsam1, Leng8, Ogfr, Ptprs, Exd1, Il12a, Inpp5f, Nrbp1, Sin3b, Vrk3, Agtpbp1, Hectd2, Btg1, Adcy7, Mospd1, Litaf, Eno1, Nsun2, Rpa3, Rc3h2, Znhit2,
Mmd, Cltc, Morc3, Cyp2b10, Dcp1a, Afmid, Rnf214, Prkch, Hnrnph3, Pcx, Prdm4, Vps29, Nup93, Hycc2, Ranbp10, Hspa4, Nup153, Spink10, Gch1, Efl1, Dhdh, Zmym1, Il1b, Naxd, Trak2,
Psmd8, Hpcal1, Diablo, Reps1, Rpl12, Aph1a, Ogfrl1, Bub1b, Sfxn2, Mdn1, Drosha, Tmed3, Tnfaip8l1, Oasl1, Homez, Sh2b2, Phospho1, Tipin, Mxd1, Safb2, Rfx7, Hdlbp, Naa40, Pabpn1, Birc3,
Larp1b, Tnik, Gatd1, Nagk, Polr2a, Nsmf, Ndufaf2, Nme6, Stradb, Cabyr, Arpc4, Pgap2, Szrd1, Pip5k1c, Ell, Ywhag, Tvp23b, Exosc3, Agrn, Anapc11, Lrrc3, Ankrd35, Ppme1, Pbld2, H3-3a,
Unc50, Ifnk, Rad9b, Nphp3, Slc4a7, Gopc, Setmar, Fosl2, Gng12, Fam20a, Ropn1l, Tfcp2, Qki, P2rx7, Sdc4, Sf3a2, Tyw5, Ccnk, Fam120c, Tmed10, Myl12a, Nyap1, Haus8, Ppp3cb, Slc2a6,
Pald1, Slc38a1, Clpp, Bach1, C2cd3, Hspa5, Ocrl, Snx17, Elmod2, Rhog, Yif1b, Mapk9, Fgfr3, B4galt7, Recql4, Zc3h4, Rtkn2, Csnk1g2, Pan2, Mrps24, Bcl2a1b, Micall2, Chaf1b, Plek, Washc1,
Map3k5, Fbxo46, Mtres1, Polr1g, Necap1, Atp5pf, Zcchc8, Vamp4, Cnot11, Tgfbrap1, Slc39a6, Zcchc3, Sack1g, Zfpm1, Cpne3, Ginm1, Tceanc2, Gemin7, Itga2b, Rps6ka2, Riok2, Rnf115, Pcdh7, Selplg, Fbxl8,
Ascc3, Slc8b1, Psma7, Nr1d2, Ssbp4, Myof, Calm1, Drc4, Ttk, Elovl1, Bcl2l1, Mocs3, Esyt1, Chd4, Atp6v1f, Rab40b, Stk40, Lats2, Mrpl33, Elp2, Slc35f5, Tmem125, Eno4, Shmt1, Dtx4,
Pus10, Ugp2, Crocc, Azin1, Rfwd3, Pdcd4, Nt5dc3, Lmo2, Slc35a5, Ces1b, Bcl2a1c, Mbd3, Phf8, Rab22a, AI987944, Sp1, Actb, Col1a2, Zgrf1, Tm6sf1, Kat8, Ccnd3, Trappc14, Rbm15, Ppm1h,
Ddit4, Ppp1r3f, Msh3, Ifitm6, Jarid2, Stxbp3, Ets1, Srpra, Ddias, Fmnl3, Numb, Tent5b, Kdm4d, Eps8l1, Adck5, Zdhhc17, Bclaf1, Dcaf6, Cenpv, Tardbp, Rnf31, Ap1s3, Nin, Arl1, Ric8a,
Mars2, Arhgap1, Bach2, Ppm1b, Bltp3b, Mpg, Ube2e3, Gtpbp6, Utp6, Cfap97, Ssrp1, Gm16253, Rock1, Ldlrap1, Sdhc, Med22, P4ha1, Papss1, Top6bl, Fundc1, Mpc2, Glg1, Hhex, Nub1, Sdk1,
Wdhd1, Derpc, Tent4a, Rspry1, Ugt3a2, Pdx1, Zfp623, Qsox2, Pdk1, Morc2a, Stn1, Slc17a1, Septin11, Gbe1, Rbbp7, Gm28042, Ccm2, Nrg4, Ube2n, Rdm1, Rnpep, Gpr137, Gls, Dsel, Pttg1ip,
Traf7, Ldha, Chkb, Tigd2, Tfb2m, Fam13b, Krcc1, Lcp1, Epn1, Dnah1, Lrch4, Sppl3, Frmd4b, Cln8, Itfg1, Acadl, Sdf2, Atp6v1b2, Ip6k1, Golga1, Slc25a3, Pop5, Nfe2l2, Abcd2, Chtop,
Adgre1, Eif3b, Atf3, Esrra, Ywhab, Nrdc, Klhl21, Slc25a25, Gadd45b, Zfp385a, Luc7l3, Fam53b, Tmem179b, Ankrd17, Rpl4, Actr10, Gm20517, Ptges2, Top1mt, Tmem120a, Hdc, Nelfa, Klrb1c, Rsl1d1, Zyx,
Prickle1, Acsl1, Cdkn1c, Haus3, Snrpe, Polr3c, Phkb, Aebp2, Siah2, Wdr93, Rasal1, Itpkc, Pisd, Pcyt1a, Itgb8, Faf1, Rnf2, Cds2, Tnfaip2, Tspan5, Pik3c2a, Mgat4b, Nudcd2, Alb, Hyal2,
Clint1, Kat2a, Rnf145, Nr6a1, Inpp5k, Oma1, Ilf3, Dagla, Ywhaz, Vamp2, Gtf3c6, Ngrn, Nolc1, Gabpb1, Slc35h1, Eif4enif1, Glce, Rab4b, Trmt112, Top3b, Sf1, Il1r1, 4933427D06Rik, Birc6, Tmem198,
Etfa, Hrg, Lef1, Slbp, Cog3, Pan3, Lbh, Slc41a2, Zfp593, Kcnh4, Cdk8, Eloc, Slc25a20, Lman2l, Atp5f1d, Efhd2, Tmem65, Tuba4a, Mical1, Cic, Nadsyn1, Erlin1, Ass1, Stk11, Pafah1b1,
Rxylt1, Styxl1, Eif2b1, Akr1d1, Vrk1, Homer1, Tmem87b, Crlf3, Fam8a1, Alg9, Raly, Rars2, Itgb6, Rnf135, Rictor, Map3k9, Dbp, Klf7, Idh3a, Zcchc4, Tmco4, Atf7, Sptbn1, Qtgal, Smc6,
Rbm47, Fbxo21, Gm10719, Bmpr2, Cox5a, Siglec1, Mef2a, Fpgs, Stx11, Mastl, Jund, Tifa, Lhb, Get4, Epc2, Anks3, Rnf7, Itsn2, Pign, Ahi1, Drc10, Prmt7, Zfp367, Foxred1, Ccdc112,
Garre1, Tkt, Pdzd7, Trim68, Rnf138, Fam216a, Junb, Sec23a, Rap2a, Ddrgk1, Gtf2h1, Klhdc3, Chmp3, Bpi, Zfp318, Myo19, Cog4, Mlst8, Trim13, Tfr2, Washc4, Klf16, Pdgfb, Dennd2c, Sf3b3,
Srrm4, Lrrc24, Ptcd2, Hivep3, Bhlhe40, Zfp639, Cdk5r1, Spry1, Prdx3, Phka1, Dock7, Ankrd13d, Bax, Plxna2, Zfp346, Pfkfb2, Oacyl, Mex3d, Fmo2, Rpl18, Stim2, Ddx54, Slc6a21, Cd82, H2az2,
Arhgap12, Hyls1, Hic2, 1810062G17Rik, Klc3, Rmnd5a, Tubb6, Tmem129, Oat, Ctnnd1, Ifrd1, Slc30a6, Dhrs11, Erlec1, Adap2, Golga7, Tigd5, Polr3b, Rmp64, Ppp1r12b, Rplp2, Eef1b2, Tbc1d31, Wee1, Cdv3,
Pdia6, Gucd1, Ap5m1, Rhbdf2, Micall1, Brox, Syn2, Mrtfa, Mapk1, Mt1, Plec, Crlf2, Pigp, Dmac2l, Map2k4, Casp2, Gm5113, Ugdh, Dolk, Ifngr2, Xpr1, Phf13, Taok3, Cstf2t, Lmf1,
Iah1, Gm10715, Pex6, Cmc1, Kbtbd2, Surf6, Frg2f1, Rnf217, Snx25, Ino80, Nsmce3, Ggct, Ccdc92, Htra4, Cycs, Stx4a, Fhdc1, Copg2, Thoc1, Wdr91, Phlpp1, A330017A19Rik, 1700064H15Rik, Clp1, Dbndd2,
Snx11, Slc16a1, Sfr1, Tmem200b, Bcl2l11, Arrdc3, Cisd2, Spata13, Cenatac, Rprd1a, Ccdc40, Lrrc40, Focad, Lrrc63, Ppm1a, Abhd17b, Lrch1, Ppp1r14b, Gskip, Eapp, Uspl1, Hsd17b10, Eif2ak4, Mapre1, Rab43,
Asxl1, Sptb, Gm10720, Arhgef2, Emilin2, Arrdc4, Adss2, Tsc22d1, Rps6kc1, Tmem41b, Arl5b, Sap30bp, Svil, Large1, Cat, Timm50, Camta1, Ppp1r13l, Dusp7, Frmd6, Arpc5l, Il3ra, Ubl3, Sdhaf3, Cnppd1,
Mapk14, Grb2, Ccr1, Ccn1, Elk4, Kmt5c, Ccdc82, Amz2, Insig2, Sp4, Sdhd, Adar, Thrap3, Nit1, Lclat1, Dnaaf5, Rhof, Ucp2, Cotl1, Afg2a, Sulf2, Eea1, Bad, Fastkd3, Opa3,
Bzw2, Ppp2r3a, Nphp4, Pomp, Capn1, Cpeb3, Hsd11b2, Akt1s1, Tmem53, Galr3, Tk1, Slc29a1, Pfkp, Ss18l2, Prpf6, Eif4ebp2, Ubtd2, Arid5a, Cd151, Dok4, Hadhb, Polg, Zfp655, Lamc1, Capn7,
Sri, Nfia, Flii, Zfand4, Dnajc5, Rab11a, Slc35b4, Myl12b, Icam5, Wdfy1, Ccdc61, Mia3, Rcbtb2, Kifc5b, Zfp646, Minpp1, Zfp408, Sec61a2, Poldip3, Selenbp1, Agfg2, Adgrf1, Rragd, Tmed7, Supt7l,
Prmt5, Numbl, Klf10, Gpr155, Wdfy2, Prkci, Calr, Nvl, Ralb, Kdm4c, Cenpa, Wasf2, Galnt9, Uhrf2, Lama3, Rita1, Als2cl, Tada1, Map1lc3b, Tshz1, Frat2, Ercc8, Cbarp, Spaca6, Ak4,
Exoc7, Recql5, Ddost, Tmem37, Plag1, Vav2, Il1rl2, Rdh7, Tmem223, Gm28047, Fbxl20, Prpf3, Slc26a2, Mtmr2, Rassf4, Mex3c, Nek8, Dgkg, Hivep1, Nfe2l1, Gpr107
